# medulla anlage

Organism: Drosophila melanogaster
Source: Alliance of Genome Resources curated wild-type expression

A(n) anlage that develops into some medulla. It develops from some larval optic anlage.

Genes expressed here (34):
- Rich (RIC1 homolog): (pupal stage P5(ii), in situ reporter) PMID:21835342; (third instar larval stage, in situ reporter) PMID:21835342
- Met (Methoprene-tolerant): (wandering third instar larval stage, in situ reporter) PMID:28522854
- bsh (brain-specific homeobox): (larval stage, immunohistochemistry) PMID:23783517; (third instar larval stage, immunohistochemistry) PMID:21303851
- slp1 (sloppy paired 1): (larval stage, immunohistochemistry) PMID:23783517
- NetB (Netrin-B): (pupal stage P7, immunohistochemistry) PMID:22794263; (pupal stage P6, immunohistochemistry) PMID:22794263
- sli (slit): (third instar larval stage, immunohistochemistry) PMID:15525663; (third instar larval stage, in situ reporter) PMID:15525663; 1 more
- toy (twin of eyeless): (larval stage, immunohistochemistry) PMID:23783517
- dock (dreadlocks): (third instar larval stage, immunohistochemistry) PMID:8646773
- Alk (Anaplastic lymphoma kinase): (third instar larval stage, immunohistochemistry) PMID:17350579
- Pura (Puratrophin-1-like): (third instar larval stage, in situ reporter) PMID:31690598
- Dys (Dystrophin): (wandering third instar larval stage, immunohistochemistry) PMID:17215867
- hth (homothorax): (larval stage, immunohistochemistry) PMID:23783517; (third instar larval stage, immunohistochemistry) PMID:21303851
- tll (tailless): (larval stage, immunohistochemistry) PMID:23783517
- Ptp69D (Protein tyrosine phosphatase 69D): (larval stage, immunohistochemistry) PMID:10230791; (third instar larval stage, immunohistochemistry) PMID:10230791
- run (runt): (third instar larval stage, immunohistochemistry) PMID:21303851
- ato (atonal): (pupal stage P6, in situ reporter) PMID:22794263; (pupal stage P7, in situ reporter) PMID:22794263
- ey (eyeless): (larval stage, immunohistochemistry) PMID:23783517
- D (Dichaete): (third instar larval stage, immunohistochemistry) PMID:25501037; (larval stage, immunohistochemistry) PMID:23783517
- gogo (golden goal): (third instar larval stage, RNA in situ) PMID:18341990
- scro (scarecrow): (third instar larval stage, RNA in situ) PMID:10842079
- sca (scabrous): (third instar larval stage, in situ reporter) PMID:15525663
- slp2 (sloppy paired 2): (larval stage, immunohistochemistry) PMID:23783517
- Vdup1 (Vitamin D[[3]] up-regulated protein 1): (third instar larval stage, immunohistochemistry) PMID:18262515
- CadN (Cadherin-N): (third instar larval stage, immunohistochemistry) PMID:21303851
- amn (amnesiac): (third instar larval stage, in situ reporter) PMID:21303851
- Dg (Dystroglycan): (wandering third instar larval stage, immunohistochemistry) PMID:17215867
- vvl (ventral veins lacking): (third instar larval stage, in situ reporter) PMID:21303851; (larval stage, immunohistochemistry) PMID:23783517; 1 more
- Lim3 (Lim3): (larval stage, immunohistochemistry) PMID:23783517
- ap (apterous): (larval stage, immunohistochemistry) PMID:23783517
- robo3 (roundabout 3): (wandering third instar larval stage, immunohistochemistry) PMID:15525663
- dac (dachshund): (larval stage, immunohistochemistry) PMID:23783517; (third instar larval stage, immunohistochemistry) PMID:21303851
- nerfin-1 (nervous fingers 1): (third instar larval stage, in situ reporter) PMID:28242614; (third instar larval stage, immunohistochemistry) PMID:28242614
- ct (cut): (third instar larval stage, immunohistochemistry) PMID:21303851
- fra (frazzled): (pupal stage P7, immunohistochemistry) PMID:22794263; (pupal stage P6, immunohistochemistry) PMID:22794263

Identifier: FBbt:00001935
Synonyms: larval medulla
Parent terms: is a anlage; is a anterior ectoderm derivative; part of embryonic/larval optic lobe
